Gene list: PIM2
Species: Homo sapiens
Database: Harmonizome dataset Kinase Library Serine Threonine Kinome Atlas
Description: Pim-2 proto-oncogene, serine/threonine kinase. This gene encodes a protooncogene that acts as a serine/threonine protein kinase. Studies determined the encoded protein functions to prevent apoptosis and to promote cell survival.[provided by RefSeq, Nov 2009] (NCBI Entrez Gene Database, 11040)
Set type: kinase
Association: substrate-kinase associations from high-thorughput phosphoproteomics data
Measurement: protein phosphorylation by PSPA

Genes (100):
- TWIST1 (twist family bHLH transcription factor 1)
- WNK1 (WNK lysine deficient protein kinase 1)
- ORAI1 (ORAI calcium release-activated calcium modulator 1)
- APTX (aprataxin)
- HEXIM1 (HEXIM P-TEFb complex subunit 1)
- GFAP (glial fibrillary acidic protein)
- ARHGAP39 (Rho GTPase activating protein 39)
- DSG3 (desmoglein 3)
- ZNF106 (zinc finger protein 106)
- PPP1R1A (protein phosphatase 1 regulatory inhibitor subunit 1A)
- PPP1R1C (protein phosphatase 1 regulatory inhibitor subunit 1C)
- SCAF1 (SR-related CTD associated factor 1)
- H2BC3 (H2B clustered histone 3)
- ZNF518A (zinc finger protein 518A)
- SETD2 (SET domain containing 2, histone lysine methyltransferase)
- TOP2B (DNA topoisomerase II beta)
- DGKZ (diacylglycerol kinase zeta)
- NET1 (neuroepithelial cell transforming 1)
- CHD1 (chromodomain helicase DNA binding protein 1)
- DAAM2 (dishevelled associated activator of morphogenesis 2)
- TBC1D4 (TBC1 domain family member 4)
- UBE2O (ubiquitin conjugating enzyme E2 O)
- BRCA1 (BRCA1 DNA repair associated)
- CD74 (CD74 molecule)
- PPP1R1B (protein phosphatase 1 regulatory inhibitor subunit 1B)
- HUWE1 (HECT, UBA and WWE domain containing E3 ubiquitin protein ligase 1)
- CREBZF (CREB/ATF bZIP transcription factor)
- TCF20 (transcription factor 20)
- THOC5 (THO complex subunit 5)
- ALOX5 (arachidonate 5-lipoxygenase)
- FRMD4B (FERM domain containing 4B)
- GATA3 (GATA binding protein 3)
- GATA1 (GATA binding protein 1)
- GPBP1L1 (GC-rich promoter binding protein 1 like 1)
- RPS6 (ribosomal protein S6)
- ADRB1 (adrenoceptor beta 1)
- S1PR1 (sphingosine-1-phosphate receptor 1)
- DEPDC5 (DEP domain containing 5, GATOR1 subcomplex subunit)
- SRSF2 (serine and arginine rich splicing factor 2)
- PLXDC2 (plexin domain containing 2)
- PRICKLE3 (prickle planar cell polarity protein 3)
- EMSY (EMSY transcriptional repressor, BRCA2 interacting)
- CTR9 (CTR9 component of Paf1/RNA polymerase II complex)
- AKAP12 (A-kinase anchoring protein 12)
- RACGAP1 (Rac GTPase activating protein 1)
- BAHD1 (bromo adjacent homology domain containing 1)
- TRPS1 (transcriptional repressor GATA binding 1)
- MVD (mevalonate diphosphate decarboxylase)
- P3H3 (prolyl 3-hydroxylase 3)
- LDB1 (LIM domain binding 1)
- TCOF1 (treacle ribosome biogenesis factor 1)
- CHKB (choline kinase beta)
- DSP (desmoplakin)
- CHERP (calcium homeostasis endoplasmic reticulum protein)
- KCNN2 (potassium calcium-activated channel subfamily N member 2)
- BCOR (BCL6 corepressor)
- CBX8 (chromobox 8)
- BAIAP2L2 (BAR/IMD domain containing adaptor protein 2 like 2)
- ANKRD33B (ankyrin repeat domain 33B)
- MIDEAS (mitotic deacetylase associated SANT domain protein)
- PRM2 (protamine 2)
- WBP1 (WW domain binding protein 1)
- ZFP91 (ZFP91 zinc finger protein, atypical E3 ubiquitin ligase)
- ILDR1 (immunoglobulin like domain containing receptor 1)
- OBSCN (obscurin, cytoskeletal calmodulin and titin-interacting RhoGEF)
- SORBS2 (sorbin and SH3 domain containing 2)
- ANKS1A (ankyrin repeat and sterile alpha motif domain containing 1A)
- MPHOSPH8 (M-phase phosphoprotein 8)
- GAS2L1 (growth arrest specific 2 like 1)
- RIPK1 (receptor interacting serine/threonine kinase 1)
- NLGN4X (neuroligin 4 X-linked)
- AFF2 (ALF transcription elongation factor 2)
- UBA1 (ubiquitin like modifier activating enzyme 1)
- PYGO2 (pygopus family PHD finger 2)
- KLF4 (KLF transcription factor 4)
- RARA (retinoic acid receptor alpha)
- PIANP (PILR alpha associated neural protein)
- LYSMD4 (LysM domain containing 4)
- KANK1 (KN motif and ankyrin repeat domains 1)
- SUN2 (Sad1 and UNC84 domain containing 2)
- ATL2 (atlastin GTPase 2)
- DGAT1 (diacylglycerol O-acyltransferase 1)
- KCNH2 (potassium voltage-gated channel subfamily H member 2)
- UBR5 (ubiquitin protein ligase E3 component n-recognin 5)
- RBM8A (RNA binding motif protein 8A)
- KIF14 (kinesin family member 14)
- PHC3 (polyhomeotic homolog 3)
- PWWP2B (PWWP domain containing 2B)
- ALPK3 (alpha kinase 3)
- GPBP1 (GC-rich promoter binding protein 1)
- MAP3K11 (mitogen-activated protein kinase kinase kinase 11)
- EPB41L4A (erythrocyte membrane protein band 4.1 like 4A)
- RARG (retinoic acid receptor gamma)
- RFX5 (regulatory factor X5)
- CLIC6 (CLIC family member 6)
- SECISBP2L (SECIS binding protein 2 like)
- ATOSB (atos homolog B)
- SRRM1 (serine and arginine repetitive matrix 1)
- GTF2F1 (general transcription factor IIF subunit 1)
- PPIP5K2 (diphosphoinositol pentakisphosphate kinase 2)
